Organism: Homo sapiens
Source: ChEA3, ARCHS4 co-expression library
Content: the 300 genes whose expression follows the factor's most closely across public RNA-seq samples

Co-expressed genes (300):
MYRIP, AGAP2, LNX1, PDGFRA, STK33, OLIG2, MBP, OLIG1, RAPGEF3, MAG, CNP, PLEKHB1, CARNS1, BCAS1, TPPP, SLC22A17, HAPLN2, TMEM130, LGI3, MOBP, KCNJ10, SOX8, SIRT2, PLP1, ABCA2,
PLPPR4, LMTK1, MTSS2, CDK18, B3GAT1, UGT8, DNER, MAPK8IP1, CSPG5, SEPTIN8, NRXN2, FAIM2, SEPTIN4, MOG, KCNJ9, SCD5, GPRC5B, C1QL1, PAQR6, TNR, APLP1, FAM131B, PLXNB3, PCDHGC3, TUBB4A,
TMEM235, KCNIP3, SLAIN1, GNAO1, SCAMP5, OR5P3, MYRF, GABBR1, FA2H, COBL, MTURN, KIF1A, ARNT2, NDRG2, THRA, ADORA1, PLEKHH1, PPP2R2C, CADM4, PRR18, DNM1, TMEM151A, KIF5A, HUWE1, MVB12B,
SYN1, BRSK1, CPO, FGF1, DAAM2, CLIP3, ZDHHC22, KCNQ2, ADGRB1, GNA11, SLC25A23, NGEF, ANOS1, DMRT2, MYO1A, ITPK1, CLSTN1, PACSIN1, CDHR5, ERMN, PLPPR1, SLC17A7, UNC5A, PRKAR1B, SLC6A19,
ABAT, LINGO1, PHYHIP, CDHR2, XPNPEP2, AGAP1, JPH3, BCAN, ADGRB2, ATP1A3, ARHGEF4, ITM2C, NDRG4, SOWAHA, CALM3, EPN2, CA10, IGSF8, SYN2, HAPLN4, MEP1B, SRCIN1, HCN3, SYNGR1, RTKN,
HDAC11, MARCHF9, PTPRH, GRIN1, CBR1, ALDOB, CEND1, MEP1A, ENPEP, TMEM151B, SV2A, CA11, LYNX1, CPLX2, STX1B, SLC10A2, ZCCHC24, MAPK8IP2, PKP4, LRRC4B, DIRAS2, ASPNAT, VSTM2B, NCS1, SHC3,
HIP1R, CAMK2A, DNAJC6, MOGAT2, SNCB, CERCAM, PRKCZ, ACE2, SYT14P1, EXTL1, ATP1A2, AMN, LRP5, HCN2, JPH4, PNMA8B, GDF1, TMIGD1, RUNDC3A, MGAT3, CPLX1, RAPGEF5, NCDN, SMOC1, FXYD6,
ELFN2, DPEP1, OPALIN, DLG4, HPCAL4, GUCA2A, LEAP2, SLC5A1, KIF3C, ACAP3, GALNT13, ADGRL1, FAM90A26, DAB2IP, SYT11, EPB41L1, CADM3, PEX5L, SNPH, TMEM278, CLIP2, PIANP, GDI1, TMEM59L, DNAJB2,
PSD, TP53INP2, KNDC1, SLC12A5, GFAP, TNK2, ARHGAP23, PDZD4, SLC6A17, MAPT, RAB40C, NEO1, NPTXR, SI, STXBP1, GABRD, ADAM11, CORO2B, CNTNAP4, ACE, TM6SF2, RAB6B, DSCAML1, CACNG7, MISP,
STMN3, PTPRN2, MAP1A, GEMIN5, LMTK3, RIMS4, APBB1, BTNL3, PRAP1, PLCB3, RIMS3, FBXL16, SLC7A9, OLFM2, RPH3A, PHF24, SYP, OFD1P6Y, PCDH1, IQSEC3, TMEM253, NFASC, OR5F1, SHISA7, OGDHL,
APOBEC1, TOM1L2, TAFA5, IQSEC2, SULT4A1, ENHO, ANO4, GUCA2B, CACNG4, FAM168A, SLC5A11, NUDT16, FAM90A1, GIT1, ERVV-2, UNC13A, CADM2, NAALADL1, DDN, OS9, TPRN, ARF3, TTBK1, ATP2B3, FAM219A,
FMNL2, CEP170B, NSMF, GJC2, GPR37, SPOCK1, OLFM1, SLC13A2, NYAP1, BSN, SMYD5, TTYH2, NAP1L2, GPM6B, DGAT1, KCNA2, KCNJ4, SEPTIN3, DIRAS1, FABP6, BRSK2, KLC2, NLGN2, ATP13A2, HNF4G

Transcription factor: ZNF488 (zinc finger protein 488)
